negative regulation of MAPK cascade
Danio rerio, Gene Ontology annotations

Any process that stops, prevents, or reduces the frequency, rate or extent of signal transduction mediated by the MAPKKK cascade.

Identifier: GO:0043409
Synonyms: down regulation of MAPK cascade; down regulation of MAPKKK cascade; down-regulation of MAPK cascade; down-regulation of MAPKKK cascade; downregulation of MAPK cascade; downregulation of MAPKKK cascade
Parent terms: is a regulation of MAPK cascade; is a negative regulation of intracellular signal transduction
Regulates: negatively regulates MAPK cascade
Child terms with annotated genes: negative regulation of MAP kinase activity (1); negative regulation of JNK cascade (6); negative regulation of ERK1 and ERK2 cascade (8)
Aspect: biological process
Evidence codes: IBA biological aspect of ancestor; IEA electronic annotation; IMP mutant phenotype

Genes annotated directly (2):
- dusp1 (dual specificity phosphatase 1): involved in, IEA
- il17rd (interleukin 17 receptor D): acts upstream of or within, IMP PMID:11802165

Genes annotated directly: involved in, IBA (10):
- dusp29 (dual specificity phosphatase 29)
- ppef2a (protein phosphatase with EF-hand domain 2a)
- styxl2 (serine/threonine/tyrosine interacting like 2)
- dusp5 (dual specificity phosphatase 5)
- dusp26 (dual specificity phosphatase 26)
- dusp3a (dual specificity phosphatase 3a)
- dusp16 (dual specificity phosphatase 16)
- dusp8b (dual specificity phosphatase 8b)
- si:ch211-195b15.8 (si:ch211-195b15.8)
- si:ch211-223p8.8 (si:ch211-223p8.8)

Further genes annotated to more specific terms (14):
aida, dact1, dusp10, dusp7, klhl31, klhl43, nf1b, ptpn1, ptpn2a, si:dkey-175m17.7, spred2a, spred2b, spred3, spry4
